# Sirenomelia

Organism: Homo sapiens
Source: Enrichr library Rare Diseases GeneRIF ARCHS4 Predictions
Set type: genes associated with a disease
Resource: https://www.ncbi.nlm.nih.gov/gene/about-generif

Genes (200):
SPHK1, AMPD3, IRF1, ISG20, CCL3L3, NLRP3, TNFAIP8, MX2, LACTB, SBNO2, IL10, IL15RA, AOAH, OAS2, ZNFX1, CCR7, DUSP2, FOLR2, HELZ2, ADORA2A, ISG15, HCK, TLR2, USP18, TRAF1,
FZD5, LITAF, MYO1G, CCL3L1, SOCS3, CFAP251, EHD1, EMILIN2, LILRA5, SLC2A6, PI4K2B, CCRL2, IL1RN, SLAMF7, IRF5, EPSTI1, OSCAR, SLC15A3, IFIT2, TNFAIP2, IFI35, MMP19, FLVCR2, DDX60, MX1,
ZNRF2, AP5B1, TNFRSF9, LAP3, BCL3, DHX58, DUSP5, ADPRH, TRIM21, IL27, GPR132, MAP3K8, CSF2RA, DSC3, FFAR3, PFKFB3, ICAM1, CD40, SERPINB2, RELB, PIK3R5, IL10RA, TICAM1, CD83, ACTR3,
KRT15, IL1A, NEURL3, NFKBIE, TAP1, SIGLEC1, PLEKHO1, LILRA3, STK24, SLC43A2, SRC, CASP5, BAZ1A, MSC, CERS3, CXCL11, IL1B, ADAM17, B3GNT2, ABTB2, ACOD1, GPR84, CD68, LILRB3, ZNF267,
GCH1, TTL, NINJ1, GRHL3, PIM3, PTPN1, IFI44, USP12, CD80, CMPK2, FOSL2, PTGIR, LYN, N4BP1, IER3, MAN2B1, NOD2, GBP2, RASSF5, CSF2, ELF4, SLAMF1, EPOP, RSAD2, CD86,
CCR5, PARP12, CD48, PLAUR, SERPINB8, IRAK2, CCL3, B4GALT5, OAS1, TYMP, RNF19B, TNIP3, SQOR, CSTA, ELL, IFIT3, ZC3H12A, LCP1, TNIP1, RASL11A, TRIM25, RUNX3, PTGS2, PIK3AP1, OAS3,
ARHGEF10, OASL, RP11-329N22.2, CEBPB, MAPKAPK2, PILRA, IRF7, SAMSN1, SOCS1, RIGI, VASP, IMPDH1P10, BCL2A1, LCP2, NIPAL4, CXCL3, ADGRE2, CCL4, TNF, TRIP10, IL2RA, C5AR1, BATF3, KMO, STX11,
CTSZ, SOD2, BACH1, LILRB4, RAB7B, WTAP, CD274, TNFSF9, CH507-9B2.1, LILRB2, METRNL, GBP1, CD4, ETV3, GPR137B, MAP2K3, BATF, PELI1, AC013444.1, HERC6, PLSCR1, COXFA4L3, NFKB2, IFIH1, LILRB1
